Organism: Homo sapiens
Source: Harmonizome dataset GeneRIF Biological Term Annotations
Set type: biological term
Association: gene-biological term associations from literature-supported statements describing functions of genes
Measurement: association by literature curation

Genes (18):
- MORF4L1 (mortality factor 4 like 1)
- CALR (calreticulin)
- MTHFR (methylenetetrahydrofolate reductase)
- RPSA (ribosomal protein SA)
- CRKL (CRK like proto-oncogene, adaptor protein)
- CYP2E1 (cytochrome P450 family 2 subfamily E member 1)
- HTRA4 (HtrA serine peptidase 4)
- MMP26 (matrix metallopeptidase 26)
- CHEK1 (checkpoint kinase 1)
- TFAP2C (transcription factor AP-2 gamma)
- TFAP2A (transcription factor AP-2 alpha)
- GCM1 (GCM transcription factor 1)
- CD34 (CD34 molecule)
- DLG4 (discs large MAGUK scaffold protein 4)
- BEST1 (bestrophin 1)
- IGFBP1 (insulin like growth factor binding protein 1)
- MRFAP1 (Morf4 family associated protein 1)
- AGTR1 (angiotensin II receptor type 1)

Gene list: shallow
